Disease: Jervell And Lange-Nielsen Syndrome 2
Species: Homo sapiens
Database: Rat Genome Database disease ontology annotations
Identifier: DOID:9007577
Synonyms: JLNS2
Parent terms: is a Jervell-Lange Nielsen syndrome
Evidence codes: EXP inferred from experiment; IAGP association of genotype and phenotype

Genes annotated directly (1):
- KCNE1 (potassium voltage-gated channel subfamily E regulatory subunit 1): EXP from CTD; IAGP from ClinVar; IAGP from OMIM; 8 more
